Relations of Homo sapiens TSHZ3 in curated interaction databases, through Pathway Commons

TSHZ3 interacts with ANKRA2 (IntAct/BioGRID) [PMID 32296183]; ANOS1 (BioGRID) [PMID 33961781]; APBB1 (BioGRID) [PMID 19343227]; APEX2 (IntAct/BioGRID) [PMID 32296183]; CCHCR1 (IntAct/BioGRID) [PMID 32296183]; CENPA (BioGRID) [PMID 34079125]; CEP63 (IntAct/BioGRID) [PMID 25416956]; CEP70 (IntAct/BioGRID) [PMID 25416956]; CHD4 (BioGRID) [PMID 32744500]; COG6 (IntAct/BioGRID) [PMID 32296183]; CPSF1 (BioGRID) [PMID 29395067]; CTBP1 (IntAct/BioGRID) [PMID 25416956, 35016035]; CTBP2 (IntAct/BioGRID) [PMID 25416956, 32296183]; FBXO38 (BioGRID) [PMID 30804394]; FHIP1B (IntAct) [PMID 34882091]; GAPDH (IntAct/BioGRID) [PMID 30021884]; GOLGA2 (IntAct/BioGRID) [PMID 32296183]; GPR183 (IntAct/BioGRID) [PMID 26186194, 28514442, 33961781]; GPRASP2 (BioGRID) [PMID 33961781]; H3-3A (BioGRID) [PMID 36089195]; H3-3B (BioGRID) [PMID 36089195]; H3C1 (BioGRID) [PMID 36089195]; H3C10 (BioGRID) [PMID 36089195]; H3C11 (BioGRID) [PMID 36089195]; H3C12 (BioGRID) [PMID 36089195].
TSHZ3 interacts with H3C2 (BioGRID) [PMID 36089195]; H3C3 (BioGRID) [PMID 36089195]; H3C4 (BioGRID) [PMID 36089195]; H3C6 (BioGRID) [PMID 36089195]; H3C7 (BioGRID) [PMID 36089195]; H3C8 (BioGRID) [PMID 36089195]; HDAC1 (BioGRID) [PMID 34709266]; HSF2BP (IntAct/BioGRID) [PMID 32296183]; HTT (IntAct) [PMID 17500595]; IL13RA2 (IntAct/BioGRID) [PMID 28514442, 33961781]; KASH5 (IntAct/BioGRID) [PMID 25416956]; KDM1A (BioGRID) [PMID 34709266]; KLF15 (IntAct/BioGRID) [PMID 35140242]; KRT31 (IntAct/BioGRID) [PMID 32296183]; KRT40 (IntAct/BioGRID) [PMID 25416956]; LHX2 (IntAct/BioGRID) [PMID 35140242]; LRRC73 (IntAct/BioGRID) [PMID 32296183]; MAB21L1 (BioGRID) [PMID 33961781]; MAB21L2 (BioGRID) [PMID 33961781]; MAD1L1 (IntAct/BioGRID) [PMID 25416956]; MRPL28 (IntAct/BioGRID) [PMID 32296183]; MTA1 (IntAct/BioGRID) [PMID 26186194, 28514442, 33961781]; MTUS2 (IntAct/BioGRID) [PMID 25416956, 32296183]; PAX6 (IntAct/BioGRID) [PMID 35140242]; PAX7 (IntAct/BioGRID) [PMID 35140242].
TSHZ3 interacts with PHF21A (BioGRID) [PMID 34709266]; PIBF1 (BioGRID) [PMID 32296183]; PSME3 (IntAct/BioGRID) [PMID 26186194, 28514442, 33961781]; RBBP4 (BioGRID) [PMID 33961781, 37689310]; RCOR1 (BioGRID) [PMID 34709266]; RECQL4 (BioGRID) [PMID 29229926]; RINT1 (IntAct/BioGRID) [PMID 32296183]; ROPN1 (IntAct/BioGRID) [PMID 32296183]; SMG7 (BioGRID) [PMID 29395067]; SOX2 (IntAct/BioGRID) [PMID 23667531]; SOX5 (IntAct/BioGRID) [PMID 35140242]; SOX6 (IntAct/BioGRID) [PMID 35140242]; SP7 (IntAct/BioGRID) [PMID 35140242]; SPAG5 (IntAct/BioGRID) [PMID 25416956]; TAX1BP1 (IntAct/BioGRID) [PMID 25416956]; TEAD1 (IntAct/BioGRID) [PMID 35140242]; TEPSIN (IntAct/BioGRID) [PMID 32296183]; TFIP11 (IntAct/BioGRID) [PMID 25416956, 31515488, 32296183]; TLE3 (BioGRID) [PMID 37689310]; TRAF2 (IntAct/BioGRID) [PMID 25416956]; TRIM23 (IntAct/BioGRID) [PMID 25416956]; TRIM27 (IntAct/BioGRID) [PMID 25416956]; TRIM54 (IntAct/BioGRID) [PMID 25416956, 32296183]; TSC1 (IntAct/BioGRID) [PMID 32296183]; TSHZ1 (BioGRID) [PMID 33961781].
TSHZ3 interacts with VSX1 (IntAct/BioGRID) [PMID 35140242].
TSHZ3 is in a complex with APBB1 (CORUM) [PMID 19343227]; HDAC1 (CORUM) [PMID 19343227].